# RASL10B

Organism: Homo sapiens
Source: miEAA, miRTarBase mature

microRNAs (33):
- hsa-miR-212-5p
- hsa-miR-3187-3p
- hsa-miR-3190-3p
- hsa-miR-3192-5p
- hsa-miR-3202
- hsa-miR-331-3p
- hsa-miR-363-5p
- hsa-miR-3926
- hsa-miR-421
- hsa-miR-4292
- hsa-miR-4300
- hsa-miR-4428
- hsa-miR-4434
- hsa-miR-4435
- hsa-miR-4516
- hsa-miR-4533
- hsa-miR-4701-5p
- hsa-miR-504-5p
- hsa-miR-548s
- hsa-miR-5591-5p
- hsa-miR-5703
- hsa-miR-588
- hsa-miR-6069
- hsa-miR-6090
- hsa-miR-6726-5p
- hsa-miR-6732-3p
- hsa-miR-6745
- hsa-miR-6770-5p
- hsa-miR-6791-5p
- hsa-miR-6827-5p
- hsa-miR-7156-3p
- hsa-miR-877-3p
- hsa-miR-920
